lysosomal membrane (GO:0005765)
Mus musculus, miEAA, GO Annotations indirect mature

microRNAs (186):
mmu-let-7b-5p, mmu-miR-10a-5p, mmu-miR-10b-5p, mmu-miR-1187, mmu-miR-1188-5p, mmu-miR-1192, mmu-miR-1193-5p, mmu-miR-1194, mmu-miR-1195, mmu-miR-1199-5p, mmu-miR-124-3p, mmu-miR-1264-3p, mmu-miR-126a-5p, mmu-miR-129-1-3p, mmu-miR-129-2-3p, mmu-miR-129-5p, mmu-miR-132-3p, mmu-miR-136-5p, mmu-miR-139-5p, mmu-miR-145a-5p, mmu-miR-149-5p, mmu-miR-150-5p, mmu-miR-153-3p, mmu-miR-15a-5p, mmu-miR-17-5p,
mmu-miR-181a-5p, mmu-miR-181b-5p, mmu-miR-181c-5p, mmu-miR-181d-5p, mmu-miR-1839-5p, mmu-miR-1843a-3p, mmu-miR-185-5p, mmu-miR-188-5p, mmu-miR-1896, mmu-miR-1897-5p, mmu-miR-1943-5p, mmu-miR-1946a, mmu-miR-1950, mmu-miR-1953, mmu-miR-1958, mmu-miR-1964-5p, mmu-miR-1967, mmu-miR-1983, mmu-miR-199a-3p, mmu-miR-199b-3p, mmu-miR-19b-3p, mmu-miR-1a-3p, mmu-miR-206-3p, mmu-miR-212-3p, mmu-miR-223-3p,
mmu-miR-224-5p, mmu-miR-24-3p, mmu-miR-26a-5p, mmu-miR-290a-5p, mmu-miR-292a-5p, mmu-miR-297a-5p, mmu-miR-297b-3p, mmu-miR-297c-3p, mmu-miR-298-5p, mmu-miR-301b-3p, mmu-miR-3058-5p, mmu-miR-3064-5p, mmu-miR-3065-5p, mmu-miR-3069-5p, mmu-miR-3072-3p, mmu-miR-3074-2-3p, mmu-miR-3076-5p, mmu-miR-3078-5p, mmu-miR-3082-5p, mmu-miR-3085-3p, mmu-miR-3087-3p, mmu-miR-3089-3p, mmu-miR-3089-5p, mmu-miR-3097-3p, mmu-miR-30e-5p,
mmu-miR-3102-5p, mmu-miR-3106-5p, mmu-miR-3108-5p, mmu-miR-3109-3p, mmu-miR-3110-5p, mmu-miR-323-5p, mmu-miR-324-3p, mmu-miR-329-3p, mmu-miR-339-5p, mmu-miR-340-3p, mmu-miR-340-5p, mmu-miR-342-3p, mmu-miR-343, mmu-miR-3470a, mmu-miR-3470b, mmu-miR-3471, mmu-miR-3473a, mmu-miR-3473c, mmu-miR-34b-5p, mmu-miR-3572-3p, mmu-miR-362-3p, mmu-miR-362-5p, mmu-miR-370-3p, mmu-miR-377-3p, mmu-miR-379-5p,
mmu-miR-412-3p, mmu-miR-425-5p, mmu-miR-434-3p, mmu-miR-448-5p, mmu-miR-451a, mmu-miR-466a-3p, mmu-miR-466a-5p, mmu-miR-466d-3p, mmu-miR-466d-5p, mmu-miR-466e-3p, mmu-miR-466e-5p, mmu-miR-466f-3p, mmu-miR-466h-3p, mmu-miR-466i-3p, mmu-miR-466i-5p, mmu-miR-466k, mmu-miR-466l-3p, mmu-miR-466l-5p, mmu-miR-466m-3p, mmu-miR-466n-3p, mmu-miR-466n-5p, mmu-miR-466o-3p, mmu-miR-466p-5p, mmu-miR-466q, mmu-miR-467b-3p,
mmu-miR-467c-3p, mmu-miR-467d-3p, mmu-miR-467e-3p, mmu-miR-467f, mmu-miR-467g, mmu-miR-484, mmu-miR-488-3p, mmu-miR-489-3p, mmu-miR-490-3p, mmu-miR-493-3p, mmu-miR-495-3p, mmu-miR-500-3p, mmu-miR-501-3p, mmu-miR-5101, mmu-miR-5114, mmu-miR-5125, mmu-miR-5127, mmu-miR-5134-5p, mmu-miR-5135, mmu-miR-532-3p, mmu-miR-541-5p, mmu-miR-544-5p, mmu-miR-546, mmu-miR-568, mmu-miR-582-5p,
mmu-miR-664-3p, mmu-miR-666-3p, mmu-miR-669a-5p, mmu-miR-669b-5p, mmu-miR-669c-3p, mmu-miR-669c-5p, mmu-miR-669e-5p, mmu-miR-669f-3p, mmu-miR-669f-5p, mmu-miR-669l-5p, mmu-miR-669m-3p, mmu-miR-669o-5p, mmu-miR-669p-5p, mmu-miR-680, mmu-miR-682, mmu-miR-692, mmu-miR-694, mmu-miR-7013-3p, mmu-miR-706, mmu-miR-709, mmu-miR-712-5p, mmu-miR-713, mmu-miR-717, mmu-miR-7217-5p, mmu-miR-758-3p,
mmu-miR-7b-5p, mmu-miR-804, mmu-miR-875-3p, mmu-miR-876-5p, mmu-miR-878-3p, mmu-miR-881-3p, mmu-miR-882, mmu-miR-883a-3p, mmu-miR-883b-3p, mmu-miR-9-5p, mmu-miR-99b-5p
